congenital myasthenic syndrome 17
Mus musculus, Alliance of Genome Resources disease annotations

A congenital myasthenic syndrome that has material basis in compound heterozygous mutation in the LRP4 gene on chromosome 11p11.

Identifier: DOID:0110674
Synonyms: CMS17
Parent terms: is a autosomal recessive disease; is a congenital myasthenic syndrome
Evidence codes: IEA electronic annotation

Associated genes (1):
- Lrp4 (low density lipoprotein receptor-related protein 4): implicated via orthology, IEA based on LRP4 (Hsa)
